ASTN1
Homo sapiens, miEAA, NPInter mature

microRNAs (4):
hsa-miR-139-3p, hsa-miR-3116, hsa-miR-3135a, hsa-miR-665
